neuronal action potential
Homo sapiens, Harmonizome dataset GO Biological Process Annotations 2015

An action potential that occurs in a neuron. (Gene Ontology, GO_0019228)

Link: http://amigo.geneontology.org/amigo/term/GO:0019228
Set type: biological process

Genes (29):
KCNMB4, SCN7A, SCN10A, SCN11A, KCNA2, KCNMB3, GPR88, SCN4A, SCN8A, GRIK2, P2RX1, DRD1, KCNMB2, SCN2A, MYH14, P2RX4, P2RX3, CACNA1I, KCNA1, SCN5A, ANK3, DPP6, SCN3A, GPER1, SCN1A,
P2RX7, SCN9A, CHRNA1, P2RX2
